# Glabellar hemangioma

Organism: Homo sapiens
Source: Human Phenotype Ontology gene annotations

Genes with this phenotype in their diseases (5):
- RRAS2 (RAS related 2): noonan syndrome 12 (OMIM:618624, 2/9)
- SLC26A2 (solute carrier family 26 member 2): diastrophic dysplasia (OMIM:222600)
- FZD2 (frizzled class receptor 2): autosomal dominant omodysplasia (OMIM:164745, 1/2)
- TBX2 (T-box transcription factor 2): vertebral anomalies and variable endocrine and T-cell dysfunction (OMIM:618223, 1/4)
- LGI1 (leucine rich glioma inactivated 1): developmental and epileptic encephalopathy 121 (OMIM:621475, 1/3)

Identifier: HP:0001076
Synonyms: Glabellar capillary hemangioma
Parent terms: is a Hemangioma
